# INHBC

Organism: Homo sapiens
Source: miEAA, NPInter mature

microRNAs (12):
- hsa-miR-128-3p
- hsa-miR-1289
- hsa-miR-1303
- hsa-miR-1914-3p
- hsa-miR-3118
- hsa-miR-3123
- hsa-miR-3146
- hsa-miR-3156-5p
- hsa-miR-3164
- hsa-miR-520f-3p
- hsa-miR-587
- hsa-miR-92a-2-5p
